Set: Phosphate-containing Compound Metabolic Process (GO:0006796)
Species: Homo sapiens
Database: Enrichr library GO Biological Process 2026
Set type: genes annotated to a Gene Ontology biological process
Resource: http://www.geneontology.org/

Genes (140):
ACP6, ACYP1, ACYP2, AGPAT1, AGPAT2, ALDOA, ALDOB, ALDOC, ALK, ALOX15B, ALPI, ANGPTL3, CLN8, COQ8A, CYP2W1, DUSP10, DUSP12, DUSP13A, DUSP13B, DUSP15, DUSP16, DUSP18, DUSP23, DUSP28, DUSP3,
DUSP4, DUSP5, DUSP8, ENPP1, ENPP3, EPHA7, EPHB2, EPHX2, EPM2A, FBP1, G6PC1, G6PC2, G6PC3, G6PD, GALE, GALK1, GALM, GALT, GCK, GDE1, GFPT1, GFPT2, GPI, GPX4, HK1,
HK2, HK3, HKDC1, IMPA1, IMPA2, INPP1, INPP4A, INPP4B, INPP5A, INPP5B, INPP5D, INPP5J, IP6K1, IP6K2, IP6K3, IPMK, IPPK, ITPKA, ITPKB, ITPKC, LCAT, LGALS13, LHPP, LIMD1, LPCAT4,
LPL, MAPK3, MINPP1, MOCOS, NADK, NT5C, NUDT14, NUDT5, OCRL, PANK3, PDXP, PFKFB1, PFKFB2, PFKFB3, PFKFB4, PFKL, PFKM, PFKP, PGK2, PGM1, PGM2L1, PIP4P1, PLA2G15, PLA2G2A, PLA2G2D,
PLA2G2E, PLA2G3, PLA2G4C, PLA2G5, PLAA, PLAAT3, PLAAT4, PLB1, PLCB2, PLCD1, PLEK, PLPP1, PLPP2, PLPP3, PLPP4, PLPP5, PLPPR1, PLPPR2, PLPPR3, PLPPR4, PLPPR5, PPA1, PPA2, PPIP5K1, PPIP5K2,
PPP3CA, PPP3CB, PTPRB, PTPRC, PTPRD, SHPK, SLC17A2, SLC17A4, SLC20A1, SYNJ1, TGFB1, THTPA, TIPE3, TNK2, TOLLIP
